Transcription factor: POU4F1 (POU class 4 homeobox 1)
Species: Homo sapiens
Database: ChEA3 tissue library, upper GI
Content: genes co-expressed with the factor in samples of this tissue

Co-expressed genes (300):
RP11-569D9.5, RPSAP9, HSPE1P25, RP11-175P19.2, TMEM174, TMEM190, RSPH10B, RP11-481N16.1, NPM1P52, CIB4, AC026348.1, LRRIQ1, KATNBL1P6, ZNF859P, LRRC71, DNAH7, BEST4, DNAAF1, ZBBX, ADGB, PDCL3P4, CFAP91, RP11-21M7.2, DNAI1, CD164L2,
CCDC17, CFAP47, PRSS30P, DNAH10, ARMC3, EFHC1, RPL19P18, RP1, SLC16A6P1, HYDIN, RP11-229A12.2, ASXL2, RP11-175B9.2, DYNC2H1, PTRH1, NEK5, AADAC, CES1, LDLRAD1, CLDN9, RP11-340E6.1, PSENEN, DRC12, ANKRD66, SLC27A2,
STYXL2, TTC23L, TMEM231, EPB41L4B, KIF27, DTHD1, CDHR4, CIMAP1B, CDHR3, AKAP9, FXYD3, NME5, CFAP100, MAPK15, DNAH9, RGS22, AGR3, LRRC10B, RPL29P2, MSTO2P, MAT1A, DRC3, CAPS, CCDC78, RFX2,
CFAP210, DLEC1, DOK7, CFAP44, USP43, SLC7A2, DIO1, SPAG6, CFAP43, CFAP70, RGPD2, BBOF1, CIMIP1, ECT2L, CLN8, CFAP96, GCSAM, C11orf16, RPS23P10, NTAN1P2, MS4A8, SELPLG, USP50, CFAP157, DNAI4,
CFAP57, PRR7, DRC4, HSP90AA6P, CST6, DNAH12, OTUD1, HOGA1, TSNAXIP1, VWA3A, PIERCE2, RNASE4, AK7, PTPRA, TTC21A, NEK10, SH3GL3, TMEM151B, TMEM59, TMEM232, OR10AE1P, CLXN, ANKK1, GAS2L2, ANO7L1,
TTC34, RNF43, ODF2L, CES4A, HSPA1L, DYNLRB2, CFAP73, ODAD2, CCDC33, CCDC162P, WI2-1896O14.1, ACD, MOK, ERLN, PERP, ANKDD1B, SQLE, ALG1L1P, TNNI3, CCL15, NPHP1, TRAPPC8, ANKUB1, SRSF4, ERICH3,
SLC2A12, RPL18P11, TUBB4B, SPATA6, GOLGA8H, FAM47E, ENPP5, HNF1B, KIF19, WEE2, RP11-392E22.9, DPY30, SNTN, TFF3, CFAP141, DZIP1L, FAM86JP, C19orf18, SERAC1, FDXR, CFAP65, LGALS8, RP11-318G8.2, DYNC2I1, TP53AIP1,
IFT57, TOGARAM2, RAVER1, IFT38, BAIAP2L1, LRRC23, CTD-2272G21.2, RPS15P9, CDKL4, MTREX, ZNF204P, IDSP1, DRD2, PPP1R14C, RP11-289I10.2, CELF1, RFX3, CRYGS, UBXN10, FANK1, CFAP126, RGS9, LRGUK, MEF2B, PIGPP2,
FGF17, EDDM3A, GJB7, RP11-1348G14.7, SAPCD1, MTNR1A, LINC03043, FAM27E2, RP11-474C8.5, XXBAC-BPG32J3.22, TIPE1, ETF1P1, THAP12P6, SOX2, SLC35E4, ELFN2, XPA, LPAR3, CTC-281F24.2, TTLL6, RP11-74C1.2, CEP126, RP1-161N10.1, POLR2D, IQUB,
TMEM138, MTND5P5, SPATA3, DYNLT5, HSP90AB4P, LOC102723475, CCDC88C, CIMIP2A, VWA2, RP11-608O8.2, CCDC170, LRRC39, C8orf76, RP11-444E17.6, SPMIP6, CCDC190, DNAH6, TRIM51, AC018892.3, NATP, PRR9, MORN5, TMED2, SYS1, LCNL1,
SNRPCP9, P4HTM, MYO3A, NKX2-4, RPL12P34, EFCAB6, USP9YP21, TESMIN, WDR86, LRWD1, AL928654.7, DNAJC19P5, CLINT1, LRRC4, MAP9, CD24, RSPH1, AK9, DNAJC16, CIB1, ZNF473, ENPP4, VWA3B, CCDC181, DZIP3,
DNAH5, CMTM6, COX4I1P2, FAAH2, ERCC3, CNGA1, TPPP3, ODAD1, C4BPA, HNRNPA1P57, BAIAP2, STK11IP, MUC15, C2CD2L, IL19, CAPSL, RSPH3, SLC9C1, TGFBR3L, RP11-638I8.1, MINDY4, SLC38A12, CLEC18C, CAPN2, TLR5
